Organism: Escherichia coli K-12
Source: Gene Ontology annotations
Aspect: biological process
Evidence codes: IEA electronic annotation

Genes annotated directly (2):
- cyuP (L-cysteine importer): involved in, IEA
- livF: involved in, IEA

Further genes annotated to more specific terms (37):
alaE, bcr, brnQ, cycA, cydC, cydD, dsdX, eamA, eamB, glnH, glnP, glnQ, gltK, leuE, livG, livH, livJ, livK, livM, proV, proW, proX, putP, rhtA, rhtB,
rhtC, sdaC, sstT, tcyJ, tcyL, tcyN, tcyP, tdcC, thrP, ygaH, ygaZ, yjeH

GO term: neutral amino acid transport
The directed movement of neutral amino acids, amino acids with no net charge, into, out of or within a cell, or between cells, by means of some agent such as a transporter or pore.
Identifier: GO:0015804
Parent terms: is a amino acid transport
Child terms with annotated genes: beta-alanine transport (1); L-glutamine transport (4); L-cystine transport (4); glycine transport (4); isoleucine transport (8); L-leucine transport (6); proline transport (1); threonine transport (6); valine transport (10); alanine transport (4); serine transport (6); L-cysteine transport (9); L-homoserine transmembrane transport (2)
